GO term: positive regulation of D-glucose transmembrane transport
Species: Gallus gallus
Database: Gene Ontology annotations
Description: Any process that increases the frequency, rate or extent of glucose transport across a membrane. Glucose transport is the directed movement of the hexose monosaccharide glucose into, out of or within a cell, or between cells, by means of some agent such as a transporter or pore.
Identifier: GO:0010828
Synonyms: positive regulation of glucose transmembrane transport
Parent terms: is a regulation of D-glucose transmembrane transport; is a positive regulation of transmembrane transport
Regulates: positively regulates D-glucose transmembrane transport
Child terms with annotated genes: positive regulation of D-glucose import across plasma membrane (15)
Aspect: biological process
Evidence codes: IBA biological aspect of ancestor; IEA electronic annotation

Genes annotated directly (1):
- C2CD5 (C2 calcium dependent domain containing 5): involved in, IBA

Genes annotated directly: involved in, IEA (4):
A0A8V0X8L8, BRAF, NR4A3, ZDHHC7

Further genes annotated to more specific terms (15):
- NFE2L2 (nuclear factor, erythroid 2 like 2)
- RHOQ (ras homolog family member Q)
- LOC107051846 (uncharacterized LOC107051846)
- CAPN10 (calpain 10)
- OSBPL8 (oxysterol binding protein like 8)
- IGF1 (insulin like growth factor 1)
- LOC101750560 (uncharacterized LOC101750560)
- A0A8V0YJ50
- INSR (insulin receptor)
- PRKCI (protein kinase C iota)
- FGF19 (fibroblast growth factor 19)
- POU4F2 (POU class 4 homeobox 2)
- PTH (parathyroid hormone)
- FAM132A (family with sequence similarity 132 member A)
- CLTCL1 (clathrin, heavy chain-like 1)
